Organism: Homo sapiens
Source: ChEA3, ENCODE ChIP-seq library
Content: genes bound by the factor in one ENCODE ChIP-seq experiment

Putative targets (1833):
AADAT AAMP AARS1 AATF ABCA11P ABCA17P ABCC10 ABHD12B ABHD2 ABHD8 ABRAXAS2 ACADS ACADSB ACADVL ACOT13 ACP2 ACP6 ACSF3 ACTL6A ACTR3 ACTR5 ADARB2 ADAT1 ADCYAP1 ADGRA3
ADGRV1 ADPRS AFG2B AGBL2 AGBL4 AGFG2 AGK AHCY AHCYL2 AJUBA AK5 AK9 AKR1A1 ALG1 ALG12 ALG5 ALG8 ALKBH4 AMFR AMOTL1 ANAPC1 ANAPC10 ANGEL1 ANGPTL2 ANK3
ANKRD13C ANKRD40 ANKRD46 ANKS3 ANO5 AP1M1 AP1M2 AP1S3 AP2A2 APBB2 API5 APOBEC3C AQR ARAP2 ARC ARF4 ARFGAP1 ARFGEF2 ARFRP1 ARHGAP24 ARHGAP29 ARHGAP39 ARHGAP45 ARL2BP ARL4D
ARL5B ARL6IP1 ARMC1 ARMCX5-GPRASP2 ARPC4-TTLL3 ARSK ASAP1 ASB8 ASNSD1 ASTE1 ASTL ATAD1 ATF7IP2 ATG12 ATG2B ATN1 ATOX1 ATP10D ATP13A2 ATP2A3 ATP5MC3 ATP5MF ATP5MF-PTCD1 ATP5PD ATP5PO
ATP6AP1 ATP6V0B ATP6V1B2 ATP6V1C1 ATP6V1F ATP6V1G1 ATP8A2 ATP9B ATPAF1 ATXN1L ATXN7L1 AUP1 AXIN1 B3GAT3 B3GNT7 B4GALNT1 B9D1 BAAT BACH2 BAG4 BAK1 BBS4 BBX BCAS4 BCKDHB
BCRP2 BDH2 BDKRB2 BDNF-AS BEND3 BEX4 BFAR BIN3 BIRC6 BLOC1S6 BLTP3A BLTP3B BMP3 BOK BOLA3 BOLA3-DT BRD9 BRF2 BRINP1 BRMS1 BTBD1 BTBD3 BTD BTG3 BTRC
BUB1B BUD31 C1RL C1S C2CD4A C2CD5 CA12 CACNB1 CALB1 CALB2 CALCOCO2 CALM1 CALM2 CALR3 CAP1 CAPZA2 CASP2 CASP3 CASTOR1 CATSPER2P1 CATSPERT CBLC CBLN2 CBS CBX1
CC2D1A CCAR2 CCDC102B CCDC107 CCDC121 CCDC134 CCDC15 CCDC163 CCDC169 CCDC169-SOHLH2 CCDC22 CCDC25 CCDC63 CCDC66 CCDC88A CCM2 CCND2 CCP110 CCT4 CD40 CD55 CD80 CDC26 CDC42 CDC42SE1
CDCA7L CDH10 CDH24 CDH6 CDK17 CDK5R2 CDK5RAP1 CDK6 CDKL2 CDO1 CDS2 CELF1 CELF4 CENPE CENPF CENPQ CENPW CEP120 CEP350 CEP55 CEP78 CES3 CETN3 CFAP100 CFAP58
CGB1 CGGBP1 CHAF1B CHCHD1 CHD9 CHDH CHMP1B CHMP6 CHN1 CHST8 CHTOP CIAO1 CIB2 CIITA CILK1 CIPC CIRSR CKAP2L CKAP4 CKMT2 CLASRP CLDN11 CLEC1A CLK4 CLNS1A
CLOCK CLU CMC1 CNBP CNIH1 CNIH4 CNOT7 CNP CNPY3 CNST CNTNAP2 COA5 COASY COG2 COG8 COIL COL19A1 COL1A2 COL2A1 COMMD2 COMMD3 COMMD3-BMI1 COPS4 COPS7A COPS7B
COPS9 COQ10B COX11 COX16 COX5A CPNE5 CRACR2A CREBZF CRELD1 CREM CRK CROT CRTAC1 CRYBG1 CSRP2 CST3 CSTF2 CTAGE1 CTAGE7P CTDSP1 CTDSPL2 CTNNA2 CTNS CTPS1 CTSZ
CTTNBP2 CTU2 CUEDC2 CUL7 CUL9 CWC15 CWC25 CXCL1 CXCL3 CYB5D2 CYC1 CYP2F1 CYP2S1 CYP2U1 CYP7B1 DAB1 DACT1 DANCR DBI DCAF17 DCAF5 DCAF7 DCDC1 DCLK1 DCP1B
DCP2 DCTD DCX DDA1 DDB1 DDHD2 DDRGK1 DDX11 DDX19A DDX24 DDX25 DDX52 DDX54 DECR1 DEF6 DENR DEPDC1 DEPDC7 DERA DERL3 DET1 DGKD DHFR DHODH DHRS4L1
DIAPH2 DIAPH3 DKC1 DLEU1 DLG1 DLX4 DMAC2 DMAP1 DMRT2 DMRTA1 DNA2 DNAAF10 DNAH11 DNAH9 DNAJA1 DNAJB9 DNAJC10 DNAJC11 DNAJC17 DNAJC18 DNAJC24 DNAJC28 DNALI1 DNMBP DNTTIP1
DPAGT1 DPEP3 DPF2 DPH1 DPH6 DPYSL3 DRC12 DRC2 DRC7 DRC8 DSTN DSTYK DTD1 DTX3L DUS4L DUSP11 DUSP23 DUSP26 DVL2 DYNC1I1 DYNC2H1 DYNLL1 DYNLT2B DZIP3 EARS2
ECE2 ECEL1P2 ECHDC1 EDC3 EDC4 EDEM3 EEF1A1 EEF1A2 EEF1AKMT2 EEF1DP3 EFNB1 EGLN3 EGR4 EHD2 EI24 EID1 EIF1B EIF1B-AS1 EIF2AK1 EIF2AK4 EIF2B1 EIF2B4 EIF3G EIF3L EIF4A3
EIF4EBP2 EIF4EBP3 EIF4ENIF1 EIF4G1 EIF6 ELAC2 ELAPOR2 ELMOD3 ELOVL3 ELOVL4 ELP4 EMC3 EMC9 EME1 EML1 ENDOD1 ENPP4 ENTPD8 EP400 EPB41L2 EPB41L4A EPHA4 EPHX2 EPM2AIP1 EPN1
EPN3 EPOR EPS8 EPS8L1 ERBB3 ERCC6 ERCC8 EREG ERGIC3 ERICH1 ERICH6B ERLIN2 ERN1 ERO1B ERP44 ESRP2 ETF1 ETV3 EXOC3L2 EXOC4 EXOC6B EXOC7 EXOSC4 EZH1 EZR
F5 FADS2 FAHD2A FAIM FAM117B FAM131A FAM131B FAM131C FAM161B FAM171A2 FAM185A FAM66B FAM8A1 FAN1 FANCB FANCL FBF1 FBXL8 FBXO21 FBXO22 FBXO28 FBXO34 FBXO4 FBXO43 FBXO46
FBXO7 FBXW11 FEN1 FES FGF5 FGFBP2 FGFR1 FIG4 FITM2 FJX1 FLII FOXD2-AS1 FOXJ2 FOXN4 FOXO1 FOXQ1 FOXRED1 FPGT FPGT-TNNI3K FRA10AC1 FSD1 FTCDNL1 FTO FUBP3 FUNDC1
FYCO1 FZD10-AS1 G6PC3 GABRB2 GADD45G GALNT4 GALNT6 GALNT9 GAN GASK1A GATAD1 GATB GATC GBA2 GDAP1 GDAP1L1 GEM GEMIN5 GEN1 GET1 GFM1 GFM2 GFRA2 GGA2 GGCT
GGTA1P GIGYF2 GIN1 GK5 GLB1 GLIPR1L2 GLO1 GLOD4 GLS GLT8D2 GLYATL1 GMFG GMPPB GNAL GNB4 GNPTG GOLT1B GORASP1 GPATCH2 GPATCH4 GPBP1 GPC2 GPCPD1 GPHA2 GPHN
GPR50 GPR61 GPX4 GREB1L GRHL3 GRIK4 GRM2 GRWD1 GSEC GSTM1 GSTT1 GSTZ1 GTF2A2 GTF2E2 GTF2H1 GTF2IRD1 GTF3C2 GTF3C3 GTPBP10 GTSE1 GUCY1A1 GUCY1B1 GUCY2C GUSBP4 GXYLT1
H2AZ2 H3-3B HAAO HAUS1 HAUS4 HAUS5 HBS1L HECTD2 HECTD3 HERC4 HES1 HES3 HES7 HEXA HEXIM1 HIF1AN HIGD2B HIVEP2 HLA-E HLCS HM13 HMBS HMGA1 HMGXB4 HMOX1
HNRNPA1L2 HNRNPF HNRNPH3 HNRNPM HNRNPUL1 HSBP1 HSBP1L1 HSD17B11 HSD17B6 HSDL1 HSF2BP HSP90AA1 HSPA4L HSPA9 HSPE1 HSPE1-MOB4 HTR7P1 HTRA3 HYDIN IARS1 IARS2 IBA57 ID4 IDH3G IDI1
IDS IER5L IFI30 IFT38 IFT46 IGHMBP2 IK IKZF3 IL11RA IL27RA IL6R ILK IMPACT IMPDH2 ING3 INO80B INO80B-WBP1 INPP5F INTS5 IP6K2 IPO4 IQCE IQCH IQGAP3 IRAG1-AS1
IRAK3 IRF1 IRF9 IRS2 ISG15 ITGB1BP1 ITPKC ITPRID2 JADE1 JADE2 JAK2 JAKMIP2 JAZF1 JMJD4 JUNB JUP KANSL3 KARS1 KAT5 KAT6B KAT7 KAT8 KATNA1 KAZN KBTBD6
KCNC1 KCTD11 KCTD12 KCTD13 KCTD17 KCTD18 KDELR2 KDM5A KDM8 KEL KIAA0825 KIAA1191 KIF20B KIF3A KIF6 KIT KIZ KLF15 KLHL17 KLHL25 KLHL27 KLHL36 KLHL7 KPNA1 KPNA6
KRIT1 KRT17 KRT18 KRTCAP3 KY LACTB2 LAMC3 LARP1 LARS1 LASP1 LBH LDAF1 LDB2 LEMD2 LGMN LHFPL5 LHX3 LIG3 LIG4 LIMA1 LINC00173 LINC00235 LINC00240 LINC00526 LINC01816
LITAF LITATS1 LLPH LMAN2 LMBR1L LNPK LOH12CR2 LONP2 LOXL2 LPGAT1 LRATD1 LRATD2 LRCH3 LRGUK LRP2 LRPAP1 LRRC20 LRRC49 LRRC59 LRRFIP2 LRRIQ3 LRRK1 LRSAM1 LSG1 LSM10
LSM7 LTA4H LUC7L3 LUZP6 LYAR LYPD5 LYPD6 LYPLA1 LZTS2 MAD1L1 MAF1 MAGEF1 MAGOH MAK16 MAN1A1 MAP1B MAP1LC3B MAP2 MAP2K5 MAP2K6 MAP3K11 MAP3K13 MAPK14 MAPT MARCHF3
MARCKSL1 MARS1 MARVELD2 MARVELD3 MAST4 MAT2A MATK MAVS MB MBD4 MBLAC2 MBNL3 MBOAT1 MBTPS2 MC1R MCCC1 MCF2L-AS1 MCFD2 MCM8 MCPH1 MCRIP2 MCRS1 MDH1B MDH2 MED10
MED16 MED18 MED23 MED27 MED28 MED30 MED9 MEF2A MEF2B MEI1 METAP1D METAP2 METTL1 METTL2A METTL4 METTL6 MFAP3 MGRN1 MICAL1 MID2 MIR143 MIR1538 MIR1908 MIR1915 MIR197
MIR3175 MIR31HG MIR3655 MIR3939 MIR4442 MIR4453HG MIR4470 MIR4497 MIR4515 MIR484 MIS18BP1 MLH1 MLLT11 MMAA MMAB MMP14 MNAT1 MNX1-AS1 MOB3B MOCS2 MOGAT1 MOK MON2 MORN1 MORN2
MPHOSPH6 MPV17 MRC2 MRFAP1 MRM2 MRPL10 MRPL17 MRPL22 MRPL24 MRPL27 MRPL3 MRPL37 MRPL38 MRPL40 MRPL44 MRPL52 MRPL58 MRPS10 MRPS12 MRPS15 MRPS16 MRPS2 MRPS31 MSH6 MSRB1
MSRB2 MT1DP MTCH1 MTERF4 MTF2 MTG2 MTHFD1 MTHFD1L MTHFD2 MTHFSD MTMR10 MTNR1B MTPN MTRR MUS81 MYB MYBL1 MYCBP2 MYEF2 MYL12A MYO1E MYO5A MYO6 MYO9A MYPOP
MYRIP NAA16 NAAA NAF1 NAGK NARS1 NBAS NBEAL1 NCAM2 NCAPG NCAPG2 NCAPH2 NCK1 NCKIPSD NCOA5 NCOR1 NDC1 NDC80 NDE1 NDOR1 NDST2 NDUFA2 NDUFA5 NDUFA6 NDUFA7
NDUFAB1 NDUFAF1 NDUFV2 NDUFV3 NECAP1 NEDD1 NEDD4 NEIL2 NEK2 NEU1 NEURL2 NEXMIF NF2 NFASC NFKBIA NFS1 NFYB NHLRC1 NHP2 NIBAN1 NID1 NIPA1 NIPAL4 NKAP NKIRAS2
NKTR NLE1 NOAZFP NOC4L NOL10 NOL6 NOL9 NOM1 NOP10 NOP56 NPHP1 NPM1 NPPC NPY4R NR2C1 NR4A3 NRCAM NRDC NRG1 NRIP2 NRN1L NSG2 NSL1 NT5DC3 NTMT1
NUAK2 NUCB1 NUDCD3 NUDT1 NUDT12 NUDT17 NUDT9 NUP160 NUP43 NUP98 NVL NXPE3 NXT1 OCA2 OCIAD1 OCIAD2 OGDH OGFOD1 OGFRL1 OS9 OSBPL10 OSBPL1A OSGIN2 OTUD3 OTUD6B
OTUD7B OVCA2 OXR1 PABIR1 PAFAH2 PAK1 PALM2AKAP2 PAN3-AS1 PARL PAX2 PAX3 PBK PC PCCB PCDHB13 PCDHB5 PCDHGA11 PCGF6 PCLAF PCMTD1 PCOTH PCYOX1L PDCD11 PDCD2 PDCD2L
PDCD5 PDCL PDIA5 PDPN PDSS1 PDXK PDZD11 PDZRN4 PER2 PEX10 PEX16 PEX3 PEX6 PFDN5 PFKFB2 PFN4 PGAP3 PGBD1 PHB2 PHETA1 PHETA2 PHLDA1 PICK1 PIEZO2 PIGF
PIGG PIGL PIH1D2 PIK3IP1 PIPOX PKD2L2 PLA2G3 PLA2R1 PLAGL2 PLCD4 PLCE1 PLD3 PLD5 PLEKHG1 PLPP5 PLPP7 PLXNB3 PML PMPCB PNMA8B PNPLA7 PNRC2 POFUT2 POGLUT1 POLK
POLQ POLR2B POLR2C POLR2J3 POLR3D POLR3K POMP POMT2 POMZP3 PON2 POP1 POP4 POP7 POT1 POU4F3 PPAN PPAN-P2RY11 PPFIBP1 PPID PPIF PPIG PPIH PPM1G PPM1H PPP1R14A
PPP1R3C PPP2R3C PPP6C PRAF2 PRAME PRDM1 PRDM10 PRDM5 PRELID3A PRICKLE1 PRICKLE2 PRIM1 PRIM2 PRIMA1 PRKAR2B PRKD1 PRKN PRKRA PRKRIP1 PROCA1 PRP4K PRPF18 PRPF19 PRPF3 PRPF31
PRPF38B PRPF39 PRPF4 PRPF6 PRR15 PRR16 PRRC1 PRRC2C PRUNE1 PRXL2B PSEN1 PSMA3 PSMA7 PSMA8 PSMB1 PSMC1 PSMC3IP PSMC5 PSMC6 PSMD13 PSMD8 PSMD9 PSMG4 PSPH PTAFR
PTBP2 PTBP3 PTCD2 PTER PTF1A PTGER1 PTGS1 PTGS2 PTK2B PTPDC1 PTPRE PTRHD1 PTTG1 PXDC1 PXDNL PYCR2 R3HCC1 RAB25 RAB30 RAB39A RAB3B RAB3IP RABEPK RAD51B RAD54B
RAD54L RAET1K RAI14 RALA RALGPS1 RANBP2 RANGAP1 RAPGEF6 RASEF RASGRP1 RASSF2 RASSF3 RASSF5 RAVER1 RAX RBM41 RBM43 RBM4B RBM5 RBMX RBP5 RCC2 RCE1 RDH11 RDH13
RECQL4 REEP5 RELL2 RELT REPIN1 RETREG3 RETSAT RFESD RFT1 RFX2 RGS16 RGS5 RHOA RHOV RIC1 RIC8B RIT1 RNASEH2A RNASET2 RNF10 RNF115 RNF123 RNF141 RNF144B RNF149
RNF168 RNF216 RNF216P1 RNF4 RNF41 RNF8 RNFT2 RNMT RNU12 ROMO1 RORA RPAP1 RPIA RPL11 RPL13 RPL31 RPL35A RPL36A RPL36A-HNRNPH2 RPL37A RPL7A RPL9 RPS10 RPS10-NUDT3 RPS15
RPS15A RPS19BP1 RPS2 RPS20 RPS26 RPS27 RPS27L RPS3A RPS4X RPSA RPSA2 RPTOR RRAGB RRP1 RRP1B RRP7A RRP7BP RSAD1 RSBN1L RSL1D1 RSPO2 RTL8B RWDD1 RWDD2B RYR1
RYR3 S100A16 SAAL1 SACK1G SAP30BP SARAF SCAMP1 SCAND2P SCARNA2 SCCPDH SCD SCN2B SCPEP1 SCRN2 SCUBE1 SDAD1 SDCBP SDF4 SDHAF2 SEC13 SEC14L1 SEC16A SEC22B SEC23IP SEC61G
SELENOK SELENOT SEMA4A SERHL SETDB1 SETDB2 SETMAR SF3A1 SFR1 SFRP4 SGO2 SGTA SH3BGRL3 SH3RF2 SH3TC2 SHPRH SIKE1 SIL1 SINHCAF SIPA1L3 SIRT4 SIX5 SKA1 SKIC8 SKIL
SKP2 SLC11A2 SLC12A6 SLC12A7 SLC14A2 SLC16A14 SLC19A1 SLC25A16 SLC25A36 SLC25A37 SLC25A39 SLC25A4 SLC25A51 SLC26A8 SLC29A1 SLC2A12 SLC2A8 SLC30A5 SLC30A7 SLC31A1 SLC33A1 SLC34A2 SLC37A1 SLC38A1 SLC38A6
SLC38A7 SLC38A9 SLC3A2 SLC48A1 SLC67A2 SLC6A17 SLC71A1 SLC8A2 SLC9A6 SLITRK4 SMAD1 SMAD4 SMAD6 SMARCAL1 SMC5 SMG7-AS1 SMG8 SMIM26 SMPD1 SMPDL3B SMU1 SMUG1 SMYD3 SNED1 SNHG11
SNHG15 SNHG20 SNIP1 SNORA17A SNORD51 SNRNP27 SNRNP40 SNRNP48 SNRPD1 SNRPF SNTB2 SNX11 SNX19 SNX22 SNX3 SNX9 SOAT1 SOD1 SORCS1 SOX14 SPA17 SPAG1 SPAG5 SPAG6 SPAG8
SPARC SPATA20 SPATA7 SPC25 SPECC1L SPICE1 SPINK2 SPOCK1 SPPL2B SPTLC1 SPTY2D1 SRBD1 SRRM1 SRRM3 SRSF10 SRSF3 SS18L2 SSBP1 SSBP2 SSR3 SSTR3 SSX2IP ST3GAL4 STAG3L4 STAM
STARD3NL STAT1 STK10 STK35 STK4 STRAP STX18 STXBP3 STXBP5L STYXL1 SUB1 SULF1 SULT1C4 SUMF1 SUMO1 SUMO2 SURF4 SUSD1 SUSD3 SVEP1 SWT1 SYBU SYN1 SYNE2 SYNGAP1
SYP SYTL1 SZT2 TAB1 TACO1 TAF12 TAF1C TAF1D TAF4B TAF6 TAF9B TASP1 TATDN3 TAX1BP3 TBC1D13 TBC1D14 TBC1D15 TBC1D31 TBCEL TBPL2 TCEA1 TDG TDP1 TDRKH TEX10
TEX11 TFAP2E TFB2M TFIP11 TFRC TGFB1 TGM2 THAP5 THBD THOC5 THOP1 THSD1P1 THUMPD1 THYN1 TIPIN TKFC TKT TLCD2 TLNRD1 TLR2 TLX1 TM6SF1 TM6SF2 TMBIM1 TMC4
TMCO6 TMED1 TMED2 TMEM101 TMEM106C TMEM108 TMEM116 TMEM123 TMEM132E TMEM134 TMEM147 TMEM14A TMEM14C TMEM167B TMEM184A TMEM192 TMEM203 TMEM33 TMEM35A TMEM38B TMEM51 TMEM94 TMEM9B TMSB15B TMSB4X
TMUB2 TMX1 TMX2 TMX2-CTNND1 TNFAIP8 TNFRSF12A TNFRSF25 TNKS2 TOMM20L TOMM22 TOMM34 TOMM5 TOMM6 TONSL TOPBP1 TOR1A TOR1B TOR3A TP53BP2 TP53I11 TPCN2 TPH2 TPP1 TRAF1 TRAF3IP2-AS1
TRAM1 TRAPPC11 TRAPPC2L TRAPPC3 TRAPPC8 TRIAP1 TRIM59 TRIP4 TRMT10C TRMT1L TRMT2A TRNT1 TRPV4 TRUB1 TSGA10IP TSLIG3C TSN TSPAN11 TTBK1 TTC12 TTC21A TTC21B TTC23L TTC27 TTC3
TTC32 TTC4 TTC9B TTLL4 TTLL6 TUBG2 TUBGCP4 TUFT1 TXNL1 TXNRD1 TYK2 TYW1B UAP1 UBA6-DT UBAC1 UBAC2-AS1 UBALD1 UBALD2 UBASH3B UBB UBE2D1 UBE2D2 UBE2L3 UBE2L6 UBE2V1
UBE2Z UBL7 UBQLN1 UBR2 UBR3 UBR4 UBXN2A UBXN4 UFL1 UGDH ULBP1 ULK2 UNC119B UNC5B UNK UPK1B UPK3A USO1 USP14 USP2 USP30 USP35 USP39 USP45 USP46
USP53 USP8 USPL1 UTP15 UTP23 UTP25 VAMP4 VASP VCAN VGF VPS25 VPS28 VPS33A VPS37A VPS41 VPS4B VPS72 VPS8 VSIG10 VSTM2L VTI1B VWA5A WAPL WARS1 WASHC5
WBP4 WDR13 WDR17 WDR18 WDR31 WDR43 WDR44 WDR7 WDR75 WDR90 WFDC3 WIPI2 WNT9B WSB1 XKR5 XRCC1 XRCC5 YDJC YIPF2 YME1L1 YPEL1 YTHDC2 YY1 ZBBX ZBED11
ZBED8L ZBTB17 ZBTB26 ZBTB33 ZBTB37 ZBTB40 ZBTB43 ZBTB49 ZC2HC1A ZC3H10 ZCCHC9 ZDHHC13 ZDHHC14 ZDHHC4 ZEB1 ZEB2 ZFAND1 ZFP37 ZFP41 ZFPL1 ZIC3 ZMAT4 ZMYM2 ZMYM5 ZMYND12
ZNF101 ZNF112 ZNF135 ZNF143 ZNF169 ZNF174 ZNF180 ZNF182 ZNF184 ZNF189 ZNF195 ZNF202 ZNF205 ZNF212 ZNF221 ZNF222 ZNF224 ZNF23 ZNF230 ZNF233 ZNF239 ZNF276 ZNF280C ZNF284 ZNF285
ZNF287 ZNF346 ZNF354A ZNF354B ZNF37BP ZNF397 ZNF419 ZNF425 ZNF431 ZNF432 ZNF441 ZNF461 ZNF470 ZNF485 ZNF486 ZNF490 ZNF491 ZNF502 ZNF510 ZNF526 ZNF527 ZNF529 ZNF530 ZNF549 ZNF554
ZNF564 ZNF569 ZNF571 ZNF572 ZNF573 ZNF577 ZNF593 ZNF594 ZNF599 ZNF600 ZNF607 ZNF614 ZNF619 ZNF621 ZNF622 ZNF625 ZNF625-ZNF20 ZNF644 ZNF648 ZNF649 ZNF652 ZNF658 ZNF671 ZNF674 ZNF682
ZNF696 ZNF70 ZNF701 ZNF707 ZNF740 ZNF763 ZNF770 ZNF771 ZNF775 ZNF776 ZNF781 ZNF783 ZNF785 ZNF789 ZNF799 ZNF815P ZNF829 ZNF83 ZNF843 ZNF876P ZNF91 ZNF93 ZNHIT6 ZSCAN12 ZSCAN16
ZSCAN2 ZSCAN20 ZSCAN23 ZSCAN9 ZSWIM2 ZW10 ZWILCH ZWINT

Experiment (factor, cell type, genome): ZNF143 H1HESC HG19
